Organism: Homo sapiens
Source: DSigDB
Evidence: text mining of abstracts

Genes named with it (3):
- INS (insulin): PMID 21050084, 20482243, 22145998, 23159841, 22421598, 22107252
- HBB (hemoglobin subunit beta): PMID 20573523, 24325997, 23959960, 24392599, 21291333, 23179373
- INSR (insulin receptor): PMID 24277609, 23251042, 22649410, 20424816, 20182859

Compound: Humalog
